negative regulation of gastric acid secretion
Sus scrofa, Gene Ontology annotations

Any process that decreases the rate frequency or extent of gastric secretion. Gastric secretion is the regulated release of gastric acid (hydrochloric acid) by parietal or oxyntic cells during digestion.

Identifier: GO:0060455
Parent terms: is a negative regulation of secretion; is a regulation of gastric acid secretion; is a negative regulation of digestive system process
Regulates: negatively regulates gastric acid secretion
Aspect: biological process
Evidence codes: IBA biological aspect of ancestor

Genes annotated directly (1):
- TFF2 (trefoil factor 2): involved in, IBA
